Disease: HTLV-1-associated myelopathy/tropical spastic paraparesis
Species: Xenopus tropicalis
Database: Alliance of Genome Resources disease annotations
Description: A viral infectious disease that results in inflammation located in spinal cord, has material basis in human T-cell leukemia virus type 1 (Deltaretrovirus priTlym1), which is transmitted by sexual contact, and transmitted by breast feeding. The infection has symptom spastic weakness of both legs, has symptom muscle stiffness, has symptom sensory disturbance, and has symptom spasms.
Identifier: DOID:321
Synonyms: familial spastic paraparesis, HTLV-1-associated; HAM; HAM/TSP; HTLV-1-associated myelopathy; HTLV-1-associated myelopathy/tropical spastic paraparesis; HTLV-associated myelopathy
Parent terms: is a myelitis; is a Spastic Paraparesis; is a HTLV-I Infections
Evidence codes: IEA electronic annotation

Associated genes (24):
- c3 (complement C3): marker via orthology, IEA based on C3 (Hsa)
- ctla4 (cytotoxic T-lymphocyte associated protein 4): marker via orthology, IEA based on CTLA4 (Hsa)
- cxcl2 (C-X-C motif chemokine ligand 2): marker via orthology, IEA based on CXCL8 (Hsa)
- cxcl8a (C-X-C motif chemokine ligand 8a gene 1): marker via orthology, IEA based on CXCL8 (Hsa)
- cxcl8a.2 (C-X-C motif chemokine ligand 8a gene 2): marker via orthology, IEA based on CXCL8 (Hsa)
- cxcl8b.2 (C-X-C motif chemokine ligand 8b gene 2): marker via orthology, IEA based on CXCL8 (Hsa)
- foxp3 (forkhead box P3): marker via orthology, IEA based on FOXP3 (Hsa)
- hnrnpa1 (heterogeneous nuclear ribonucleoprotein A1): implicated via orthology, IEA based on HNRNPA1 (Hsa)
- ifnl3 (interferon lambda 3 gene 1): marker via orthology, IEA based on IFNL1 (Hsa)
- ifnl3.4 (interferon lambda 3 gene 4): marker via orthology, IEA based on IFNL1 (Hsa)
- LOC100329164 (interferon lambda3): marker via orthology, IEA based on IFNL1 (Hsa)
- LOC100491968 (complement C3): marker via orthology, IEA based on C3 (Hsa)
- LOC100492134 (complement C3): marker via orthology, IEA based on C3 (Hsa)
- LOC100492966 (A.superbus venom factor 1): marker via orthology, IEA based on C3 (Hsa)
- LOC100497762 (complement C3): marker via orthology, IEA based on C3 (Hsa)
- LOC100497914 (complement C3): marker via orthology, IEA based on C3 (Hsa)
- LOC101734074 (interferon lambda-3): marker via orthology, IEA based on IFNL1 (Hsa)
- LOC101734099 (complement C3): marker via orthology, IEA based on C3 (Hsa)
- LOC101734966 (interferon lambda-3): marker via orthology, IEA based on IFNL1 (Hsa)
- LOC108646250 (complement C3): marker via orthology, IEA based on C3 (Hsa)
- mhc2-dab (major histocompatibility complex, class II, DA beta): implicated via orthology, IEA based on HLA-DQB1 (Hsa)
- mmp2 (matrix metallopeptidase 2): marker via orthology, IEA based on MMP2 (Hsa)
- nfkb1 (nuclear factor of kappa light polypeptide gene enhancer in B-cells 1): implicated via orthology, IEA based on NFKB1 (Hsa)
- zeb1 (zinc finger E-box binding homeobox 1): implicated via orthology, IEA based on Zeb1 (Mmu)
